# Lacunar Strokes

Organism: Rattus norvegicus
Source: Rat Genome Database disease ontology annotations
Evidence codes: ISO sequence orthology

Stroke caused by lacunar infarction or other small vessel diseases of the brain. It features hemiparesis (see PARESIS), hemisensory, or hemisensory motor loss.

Genes annotated directly (1):
- Col4a2 (collagen type IV alpha 2 chain): susceptibility, ISO PMID:28954878

Identifier: DOID:9002788
Synonyms: Lacunar Infarct; Lacunar Infarction; Lacunar Infarctions; Lacunar Infarcts; lacunar stroke; Lacunar Syndrome
Parent terms: is a stroke; is a brain small vessel disease
